TG(18:3(6Z,9Z,12Z)/24:0/20:4(8Z,11Z,14Z,17Z))
Homo sapiens, Harmonizome dataset HMDB Metabolites of Enzymes

Link: http://www.hmdb.ca/metabolites/HMDB52938
Set type: metabolite
Association: protein-metabolite associations by manual literature curation
Measurement: association by literature curation

Genes (34):
APOA1 APOA4 APOA5 APOB APOC3 APOE CD36 CEL CES1 CETP CPT1A CPT1B CPT2 DGAT1 DGAT2 LIPA LIPC LIPE LIPF LIPG LPL MGLL MOGAT1 MOGAT2 MOGAT3
MTTP P4HB PLB1 PNLIP PNLIPRP1 PNLIPRP2 PNPLA3 PNPLA4 SLC27A1
